Organism: Rattus norvegicus
Source: Alliance of Genome Resources disease annotations
Evidence codes: IEA electronic annotation

Associated genes (44):
- Agtr1a (angiotensin II receptor, type 1a): implicated via orthology, IEA based on AGTR1 (Hsa)
- LOC120103159 (interferon alpha-12-like): implicated via orthology, IEA based on IFNA17 (Hsa)
- Sftpd (surfactant protein D): marker via orthology, IEA based on SFTPD (Hsa)
- RT1-CE1 (RT1 class I, locus1): implicated via orthology, IEA based on HLA-B (Hsa)
- Ccr5 (C-C motif chemokine receptor 5): implicated via orthology, IEA based on CCR5 (Hsa)
- Il23r (interleukin 23 receptor): implicated via orthology, IEA based on IL23R (Hsa)
- RT1-M10-ps4 (RT1 class I, locus M10, pseudogene 4): implicated via orthology, IEA based on HLA-B (Hsa)
- RT1-CE2 (RT1 class I, locus CE2): implicated via orthology, IEA based on HLA-B (Hsa)
- Cdkn1a (cyclin-dependent kinase inhibitor 1A): marker via orthology, IEA based on CDKN1A (Hsa)
- Ccl17 (C-C motif chemokine ligand 17): marker via orthology, IEA based on CCL17 (Hsa)
- RT1-A1 (RT1 class Ia, locus A1): implicated via orthology, IEA based on HLA-B (Hsa)
- LOC120103160 (interferon alpha-12-like): implicated via orthology, IEA based on IFNA17 (Hsa)
- Ifna4l1 (interferon, alpha 4 like 1): implicated via orthology, IEA based on IFNA17 (Hsa)
- Hp (haptoglobin): marker via orthology, IEA based on HP (Hsa)
- RT1-CE11 (RT1 class I, locus CE11): implicated via orthology, IEA based on HLA-B (Hsa)
- Btnl2 (butyrophilin-like 2): implicated via orthology, IEA based on BTNL2 (Hsa)
- Ctss (cathepsin S): marker via orthology, IEA based on CTSS (Hsa)
- H2-m10.6l (histocompatibility 2, M region locus 10.6 like): implicated via orthology, IEA based on HLA-B (Hsa)
- RT1-B (RT1 class II, locus B): implicated via orthology, IEA based on HLA-DQB1 (Hsa)
- Cfh (complement factor H): implicated via orthology, IEA based on CFH (Hsa)
- RT1-CE16 (RT1 class I, locus CE16): implicated via orthology, IEA based on HLA-B (Hsa)
- Cd14 (CD14 molecule): marker via orthology, IEA based on CD14 (Hsa) | implicated via orthology, IEA based on CD14 (Hsa)
- Il18 (interleukin 18): marker via orthology, IEA based on IL18 (Hsa)
- Slc11a1 (solute carrier family 11 member 1): implicated via orthology, IEA based on SLC11A1 (Hsa)
- RT1-Db2 (RT1 class II, locus Db2): implicated via orthology, IEA based on HLA-DRB1 (Hsa)
- RT1-S3 (RT1 class Ib, locus S3): implicated via orthology, IEA based on HLA-B (Hsa)
- LOC120103162 (interferon alpha-1-like): implicated via orthology, IEA based on IFNA17 (Hsa)
- LOC120103158 (interferon alpha-12-like): implicated via orthology, IEA based on IFNA17 (Hsa)
- RT1-Db1 (RT1 class II, locus Db1): implicated via orthology, IEA based on HLA-DRB1 (Hsa)
- Ccr2 (C-C motif chemokine receptor 2): implicated via orthology, IEA based on CCR2 (Hsa)
- Ifna5 (interferon, alpha 5): implicated via orthology, IEA based on IFNA17 (Hsa)
- LOC120103161 (interferon alpha-12-like): implicated via orthology, IEA based on IFNA17 (Hsa)
- Ifna4 (interferon, alpha 4): implicated via orthology, IEA based on IFNA17 (Hsa)
- Ifna12l (interferon alpha 12 like): implicated via orthology, IEA based on IFNA17 (Hsa)
- Ptgs2 (prostaglandin-endoperoxide synthase 2): implicated via orthology, IEA based on PTGS2 (Hsa) | marker via orthology, IEA based on PTGS2 (Hsa)
- RT1-CE14 (RT1 class I, locus CE14): implicated via orthology, IEA based on HLA-B (Hsa)
- Cma1 (chymase 1): implicated via orthology, IEA based on CMA1 (Hsa)
- Chit1 (chitinase 1): marker via orthology, IEA based on CHIT1 (Hsa)
- RT1-A2 (RT1 class Ia, locus A2): implicated via orthology, IEA based on HLA-B (Hsa)
- Ctla4 (cytotoxic T-lymphocyte-associated protein 4): implicated via orthology, IEA based on CTLA4 (Hsa)
- RT1-M2 (RT1 class Ib, locus M2): implicated via orthology, IEA based on HLA-B (Hsa)
- Agtr1b (angiotensin II receptor, type 1b): implicated via orthology, IEA based on AGTR1 (Hsa)
- Ace (angiotensin I converting enzyme): implicated via orthology, IEA based on ACE (Hsa)
- RT1-Bb (RT1 class II, locus Bb): implicated via orthology, IEA based on HLA-DQB1 (Hsa)

Further genes annotated to more specific terms (43):
Abo, Abo2, Abo3, Ada, Bdnf, C3, Ccl19, Ccl5, Ccr7, Cftr, Chi3l1, Crp, Cxcl10, Cxcl11, Cxcl6, Cxcl9, Cxcr3, Cyba, Defb1, Defb3, Defb4, Defb5, Egr1, Gc, Hmox1,
Il15, Il18r1, Il1rn, Lta, Muc1, Ngf, Nod2, Nos2, Nr3c1, Ntf3, Ntrk1, Sftpa1, Tgfb1, Tlr2, Tnc, Tnf, Tnfrsf1b, Vip

Disease: sarcoidosis
A hypersensitivity reaction type IV disease characterized by the growth of collections of inflammatory cells (granulomas) in multiple organs.
Identifier: DOID:11335
Synonyms: Besnier Boeck disease; Besnier Boeck Schaumann Syndrome; Boeck's Disease; Boeck's Sarcoid; Boeck Disease; Boeck Sarcoid
Parent terms: is a lymphoproliferative syndrome; is a hypersensitivity reaction type IV disease
Child terms with annotated genes: uveoparotid fever (2); pulmonary sarcoidosis (47); Early-Onset Sarcoidosis (1)
